# cell leading edge

Organism: Bos taurus
Source: Gene Ontology annotations
Aspect: cellular component
Evidence codes: IBA biological aspect of ancestor; IEA electronic annotation; ISS sequence or structural similarity

The area of a motile cell closest to the direction of movement.

Genes annotated directly (8):
- LMO4 (LIM domain only 4): located in, ISS
- SCRIB (scribble planar cell polarity protein): colocalizes with, IEA
- SHTN1 (shootin 1): is active in, IBA | located in, IEA
- PABPC1 (poly(A) binding protein cytoplasmic 1): located in, ISS; IEA
- ACTN1 (actinin alpha 1): located in, ISS
- AAK1 (AP2 associated kinase 1): located in, ISS
- CAPRIN1 (cell cycle associated protein 1): located in, ISS; IEA
- DOCK8 (dedicator of cytokinesis 8): is active in, IBA | located in, IEA

Genes annotated directly: located in, IEA (27):
VIM, CORO1B, LDB1, CCDC88A, CDC42BPG, CADM4, HDAC6, ARPC2, CXCR4, ABI1, JMY, FSCN1, RAPH1, NRADD, DUOX1, SH3BP1, CYFIP1, TUBG1, CORO1A, FIGNL2, ABL1, IQGAP1, PAFAH1B1, PHLDB2, NDEL1,
KDF1, MYH9

Further genes annotated to more specific terms (244):
PLEK2, KITLG, SYNJ2, LIMK1, MYO1G, CFL1, PKHD1L1, ABITRAM, SHISA8, PALLD, FLOT1, PDXP, AIF1, BCAR1, MYO5A, DPP4, P4HB, GABRA2, IQGAP2, RINL, SPRY4, FAM107A, SRGAP2, GABRA4, PLEKHH2,
KIF18A, MTSS2, SH3BGRL3, GABRA6, KNSTRN, ERBB2, MYO1D, PAK1, PIK3CA, ARHGEF7, ARHGAP18, TUBB3, WASF3, PLEK, MYO1C, TLR4, PDLIM4, PSD4, LIMA1, MKLN1, LAMP5, SWAP70, PPP1R9B, TRPM7, ANTXR1,
PLCG2, BMX, ABI3, TLN2, MYO9B, SCYL3, DGKZ, BAIAP2, SYNE2, PTK2B, ACTA2, RAP2A, CAPG, APPL2, NCKAP1, EGFR, PTPRJ, SPRY2, SNX1, PIP5K1A, CIB3, TNFRSF12A, S100B, TESC, ARAP3,
CNTNAP2, A0AAA9TJX2, MYLK, DBNL, SRC, MYO10, TRPV1, TRPC2, SPEF1, MEFV, ABCA7, SNX5, RASGRP2, ARF6, WASF2, CD44, GDPD2, PLEKHA1, STX2, EFHD2, DSC1, FGD2, ITGB1, AIF1L, DLC1,
GABRA5, SAMSN1, CDC42BPA, CDH1, ACAP2, ADAM17, CDH2, ABI2, AMOT, MYO6, KCNB1, CDC42BPB, PLCG1, MYH10, PLXND1, ALS2, EPHA2, CDK5, HAX1, THEM4, VASP, PARVB, BLOC1S6, APC2, ARPC5,
ARPIN, CDC42, DAG1, ACTG2, SHISA9, PLA2G4F, MPP2, ARHGAP44, SGCE, GABRA3, ITGA5, RIPOR2, MTMR14, KCNC3, NME2, PSTPIP1, C2CD5, ACTB, AVIL, CTNNA3, RIGI, EPS8L2, EZR, PSD3, SH3YL1,
PHACTR4, CLCN2, MTM1, PHPT1, CLRN1, FAP, JCAD, EPS8L3, F1MHU6, TLN1, PSD2, USH2A, ARHGAP31, TWF2, PTPN13, CIB2, KANK1, PTK6, CARMIL3, RAC1, ARHGEF6, PTPRM, PODXL, INPP5J, RHOA,
KPTN, MTMR9, MACF1, FER, COBL, PSD, ANKRD28, SH3RF1, FRMD4B, CSPG4, DAGLA, PLCE1, ACTA1, KCNA2, ITGB3, ACTC1, SPTBN1, SNX2, ASAP3, CIB1, PLEKHO1, ABRACL, ENAH, PDGFRB, AKAP5,
ARHGEF2, GABRG2, ROCK1, ILK, PKN2, NRBP1, RASA1, AJUBA, RAB5A, RAB40B, ICAM5, WWC1, GABRA1, KCNC1, ARAP1, ITSN1, ADGRV1, RAB13, KCNN4, INPP5K, GRIA1, GSN, INPPL1, GABRG1, FGD1,
IGF2BP1, ROBO2, VIL1, EPS8, EPB41L5, NME1, GPER1, NHERF1, WASF1, CD2AP, ITGB1BP1, STX4, NF2, ABLIM3, NEDD9, ATP6AP2, STX3, PACSIN1, CAPZB

Identifier: GO:0031252
Synonyms: front of cell; leading edge of cell
Parent terms: is a cellular anatomical structure
Child terms with annotated genes: ruffle (124); lamellipodium (139); leading edge membrane (116); leading edge of lamellipodium (1)
